GO term: ABC-type bile acid transporter activity
Species: Danio rerio
Database: Gene Ontology annotations
Description: Enables the transfer of a solute or solutes from one side of a membrane to the other according to the reaction: cholate(in) + ATP + H2O = cholate(out) + ADP + phosphate + H+.
Identifier: GO:0015432
Parent terms: is a bile acid transmembrane transporter activity; is a ATPase-coupled carboxylic acid transmembrane transporter activity; is a ATPase-coupled lipid transmembrane transporter activity; is a ABC-type transporter activity
Aspect: molecular function
Evidence codes: IBA biological aspect of ancestor

Genes annotated directly (2):
- abcb11a (ATP binding cassette subfamily B member 11a): enables, IBA
- abcb11b (ATP binding cassette subfamily B member 11b): enables, IBA
